Organism: Homo sapiens
Source: DisGeNET, all sources
Class: Neoplastic Process

Score below 0.1, mostly text-mined (17):
- ARR3 (arrestin 3)
- CASR (calcium sensing receptor)
- CD19 (CD19 molecule)
- CXADR (CXADR cell adhesion molecule)
- PRKAR1A (protein kinase cAMP-dependent type I regulatory subunit alpha)
- SPG7 (SPG7 matrix AAA peptidase subunit, paraplegin)
- NR1I3 (nuclear receptor subfamily 1 group I member 3)
- TRIM13 (tripartite motif containing 13)
- CXADRP1 (CXADR pseudogene 1)
- CD28 (CD28 molecule)
- MECOM (MDS1 and EVI1 complex locus)
- MTOR (mechanistic target of rapamycin kinase)
- IL2 (interleukin 2)
- IL15 (interleukin 15)
- TNFRSF9 (TNF receptor superfamily member 9)
- PTPRC (protein tyrosine phosphatase receptor type C)
- VEGFA (vascular endothelial growth factor A)

Disease: Refractory Leukemia
UMLS: C4725024
